Gene list: Simvastatin (HMDB05007)
Species: Homo sapiens
Database: Enrichr library HMDB Metabolites
Set type: enzymes and proteins linked to a metabolite
Resource: http://www.hmdb.ca/downloads

Genes (25):
- AGT (angiotensinogen)
- BMP2 (bone morphogenetic protein 2)
- CASP3 (caspase 3)
- CCL2 (C-C motif chemokine ligand 2)
- CD40 (CD40 molecule)
- COL13A1 (collagen type XIII alpha 1 chain)
- CXCL8 (C-X-C motif chemokine ligand 8)
- CYP2C8 (cytochrome P450 family 2 subfamily C member 8)
- CYP3A4 (cytochrome P450 family 3 subfamily A member 4)
- F2 (coagulation factor II, thrombin)
- HMGCR (3-hydroxy-3-methylglutaryl-CoA reductase)
- ICAM1 (intercellular adhesion molecule 1)
- IFNG (interferon gamma)
- IL6 (interleukin 6)
- ITGB2 (integrin subunit beta 2)
- LTB (lymphotoxin beta)
- MAPK3 (mitogen-activated protein kinase 3)
- MMP3 (matrix metallopeptidase 3)
- MMP9 (matrix metallopeptidase 9)
- PPARA (peroxisome proliferator activated receptor alpha)
- RAC1 (Rac family small GTPase 1)
- RHOA (ras homolog family member A)
- SERPINE1 (serpin family E member 1)
- TNF (tumor necrosis factor)
- VEGFA (vascular endothelial growth factor A)
